microRNA set: UDP-N-acetylglucosamine 2-epimerase activity (GO:0008761)
Species: Mus musculus
Database: miEAA, GO Annotations indirect mature

microRNAs (2):
- mmu-miR-26a-5p
- mmu-miR-15a-5p
